microRNA set: negative regulation of establishment of protein localization (GO:1904950)
Species: Homo sapiens
Database: miEAA, GO Annotations indirect mature

microRNAs (4):
hsa-miR-215-5p, hsa-miR-192-5p, hsa-miR-185-5p, hsa-miR-335-5p
